# infantile myofibromatosis

Organism: Homo sapiens
Source: Rat Genome Database disease ontology annotations
Evidence codes: EXP inferred from experiment; IAGP association of genotype and phenotype; ISS sequence or structural similarity

A connective tissue benign neoplasm that is characterized by the development of benign tumors in the skin, striated muscles, bones, and in exceptional cases, visceral organs.

Genes annotated directly (2):
- NOTCH3 (notch receptor 3): EXP from CTD
- PDGFRB (platelet derived growth factor receptor beta): EXP from CTD; IAGP from ClinVar PMID:12181311; IAGP from ClinVar PMID:16199547; 11 more

Identifier: DOID:0080109
Synonyms: CGF; congenital generalized fibromatosis; juvenile myofibromatosis
Parent terms: is a connective tissue benign neoplasm; is a Myofibromatosis
Child terms with annotated genes: infantile myofibromatosis 1 (2); infantile myofibromatosis 2 (1)
